# LINC01020

Organism: Homo sapiens
Source: Enrichr library lncHUB lncRNA Co-Expression
Set type: genes whose expression correlates most with the named gene across public RNA-seq samples
Resource: https://amp.pharm.mssm.edu/lnchub/

Genes (100):
ARHGAP24, CALB1, CRYL1, ALDH6A1, BHMT, CGNL1, CUBN, ALDOB, KIAA1191, BBOF1, FECH, CYFIP2, PCK1, NPHS2, AIF1L, SLC22A8, EMCN, FMO1, SLC12A3, XPNPEP2, SUCLG1, SLC22A12, TMEM72, AGMAT, HOGA1,
PLCL1, SLC17A1, SLC6A19, MSRA, TMEM52B, SLC5A12, EGF, SLC34A1, CTXN3, SLC13A3, GLYAT, DMGDH, UGT2B7, MCCD1, SLC7A7, BKGD, UPP2, USP2, FAM151A, SFXN2, ACY1, SLC7A9, SLC34A3, KCNJ1, ACOT11,
TMEM174, GPX3, NPHS1, GATM, SLC22A13, CASR, ABHD14A-ACY1, CDH16, TMEM207, PAQR5, PTH1R, AXDND1, AGXT2, GGACT, CLCN5, GLYATL1, CLDN19, EMX1, AK4, PBLD, OVCH2, ERICH4, CLCNKB, HOXD8, ESRRB,
PEPD, SLC16A12, PRR35, ENPP6, DUSP9, MME, SLC7A13, ACADM, UMOD, WDR72, RNF212B, GPAT3, SLC22A6, ARMH4, MIOX, SLC36A2, HIBCH, SMIM24, HAO2, NOX4, CYS1, KL, ALDH4A1, SLC12A1, PRODH2
